Organism: Homo sapiens
Source: miEAA, miRWalk Organs mature

microRNAs (1):
hsa-miR-146a-5p

microRNA set: Langerhans Cells
